# L-glutamate transmembrane transport

Organism: Bos taurus
Source: Gene Ontology annotations
Aspect: biological process
Evidence codes: IBA biological aspect of ancestor; IDA direct assay; IEA electronic annotation; IGI genetic interaction; ISS sequence or structural similarity

The directed movement of L-glutamate across a membrane by means of some agent such as a transporter or a pore.

Genes annotated directly (9):
- SLC1A1 (solute carrier family 1 member 1): involved in, IGI with UniProtKB:A0A3Q1LFK0, UniProtKB:A0A3Q1M3C0, UniProtKB:A0A3Q1MR13, UniProtKB:A0A3Q1MV72 PMID:22392649; IBA; IEA; ISS
- SLC17A6 (solute carrier family 17 member 6): involved in, ISS
- SLC1A7 (solute carrier family 1 member 7): involved in, IBA; IEA
- SLC17A7 (solute carrier family 17 member 7): involved in, ISS; IEA
- ARL6IP5 (ADP ribosylation factor like GTPase 6 interacting protein 5): involved in, ISS
- TTYH1 (tweety family member 1): involved in, ISS
- SLC1A4 (solute carrier family 1 member 4): involved in, IBA
- SLC25A22 (solute carrier family 25 member 22): involved in, IBA; IEA
- SLC1A3 (solute carrier family 1 member 3): acts upstream of or within, IDA PMID:7723632 | involved in, IGI with UniProtKB:A0A3Q1LFK0, UniProtKB:A0A3Q1M3C0, UniProtKB:A0A3Q1MR13, UniProtKB:A0A3Q1MV72 PMID:22392649; IEA

Genes annotated directly: involved in, IEA (9):
- SLC1A2 (solute carrier family 1 member 2)
- SLC1A5 (solute carrier family 1 member 5)
- SLC1A6 (solute carrier family 1 member 6)
- SLC25A12 (solute carrier family 25 member 12)
- SLC25A13 (solute carrier family 25 member 13)
- SLC38A6 (solute carrier family 38 member 6)
- SLC3A1 (solute carrier family 3 member 1)
- SLC7A11 (solute carrier family 7 member 11)
- TTYH3 (tweety family member 3)

Identifier: GO:0015813
Parent terms: is a L-glutamate import; is a L-alpha-amino acid transmembrane transport
Child terms with annotated genes: L-glutamate import across plasma membrane (2)
